# NAD-dependent protein depalmitoylase activity

Organism: Sus scrofa
Source: Gene Ontology annotations
Aspect: molecular function
Evidence codes: IEA electronic annotation

Catalysis of the reaction: N6-octadecanoyl-L-lysyl-[protein] + NAD+ + H2O = octadecanoyl-ADP-D-ribose + L-lysyl-[protein] + nicotinamide.

Genes annotated directly (2):
- SIRT6 (sirtuin 6): enables, IEA
- SIRT2 (sirtuin 2): enables, IEA

Identifier: GO:0140774
Parent terms: is a acyltransferase activity, transferring groups other than amino-acyl groups
